Organism: Candida tropicalis MYA-3404
Source: Gene Ontology annotations
Aspect: molecular function
Evidence codes: IEA electronic annotation

Genes annotated directly (1):
- HIS3: enables, IEA

GO term: imidazoleglycerol-phosphate dehydratase activity
Catalysis of the reaction: D-erythro-1-(imidazol-4-yl)glycerol 3-phosphate = 3-(imidazol-4-yl)-2-oxopropyl phosphate + H2O.
Identifier: GO:0004424
Synonyms: imidazoleglycerol phosphate dehydratase activity
Parent terms: is a hydro-lyase activity
